# PD191975

Organism: Homo sapiens
Source: Probes & Drugs

Targets (6):
- CYP2C19 (cytochrome P450 family 2 subfamily C member 19): biochemical pActivity 5.4
- CYP2C8 (cytochrome P450 family 2 subfamily C member 8): biochemical pActivity 6.0
- CYP2C9 (cytochrome P450 family 2 subfamily C member 9): biochemical pActivity 4.57
- CYP3A4 (cytochrome P450 family 3 subfamily A member 4): biochemical pActivity 4.82
- SCN5A (sodium voltage-gated channel alpha subunit 5): biochemical pActivity 4.8; cellular pActivity 4.8
- SCN9A (sodium voltage-gated channel alpha subunit 9): biochemical pActivity 7.32; cellular pActivity 7.32
